acireductone dioxygenase (Ni2+-requiring) activity
Saccharomyces cerevisiae S288C, Gene Ontology annotations

Catalysis of the reaction: 1,2-dihydroxy-5-(methylthio)pent-1-en-3-one + O2 = 3-(methylthio)propanoate + CO + formate.

Identifier: GO:0010308
Parent terms: is a oxidoreductase activity, acting on single donors with incorporation of molecular oxygen, incorporation of two atoms of oxygen
Aspect: molecular function
Evidence codes: IEA electronic annotation; IMP mutant phenotype

Genes annotated directly (1):
- ADI1 (acireductone dioxygenase (Ni2+-requiring)): enables, IMP PMID:15938715; IEA
